# tetralogy of fallot

Organism: Homo sapiens
Source: Harmonizome dataset GWASdb SNP-Disease Associations
Set type: disease
Association: gene-disease associations by manual GWAS curation
Measurement: genetic association by data aggregation from genome-wide association and other genetic association studies

OMIM mapping confirmed by DO. [LS]. (Human Disease Ontology, DOID_6419)

Genes (11):
- HECTD4 (HECT domain E3 ubiquitin protein ligase 4)
- GPC5 (glypican 5)
- NAA25 (N-alpha-acetyltransferase 25, NatB auxiliary subunit)
- PTPN11 (protein tyrosine phosphatase non-receptor type 11)
- ATXN2 (ataxin 2)
- SH2B3 (SH2B adaptor protein 3)
- NRP1 (neuropilin 1)
- RARRES1 (retinoic acid receptor responder 1)
- FMN1 (formin 1)
- B4GALT1 (beta-1,4-galactosyltransferase 1)
- ZNF532 (zinc finger protein 532)

Link: http://jjwanglab.org/gwasdb/gwasdb2/gwasdb2/go_trait/DOID:6419
